Organism: Homo sapiens
Source: HumanCyc, ConsensusPathDB

Genes (7):
- SLX1B (structure-specific endonuclease subunit SLX1B)
- MAOA (monoamine oxidase A)
- COMT (catechol-O-methyltransferase)
- ALDH3A2 (aldehyde dehydrogenase 3 family member A2)
- SULT1A4 (sulfotransferase family 1A member 4)
- SULT1A3 (sulfotransferase family 1A member 3)
- MAOB (monoamine oxidase B)

Pathway: dopamine degradation
